# Beta-CCT

Organism: Homo sapiens
Source: Probes & Drugs

Targets (16):
- GABRA1 (gamma-aminobutyric acid type A receptor subunit alpha1): biochemical pActivity 9.0
- GABRA2 (gamma-aminobutyric acid type A receptor subunit alpha2): biochemical pActivity 9.0
- GABRA3 (gamma-aminobutyric acid type A receptor subunit alpha3): biochemical pActivity 9.0
- GABRA4 (gamma-aminobutyric acid type A receptor subunit alpha4): biochemical pActivity 6.0
- GABRA5 (gamma-aminobutyric acid type A receptor subunit alpha5): biochemical pActivity 9.0
- GABRA6 (gamma-aminobutyric acid type A receptor subunit alpha6): biochemical pActivity 5.32
- GABRB1 (gamma-aminobutyric acid type A receptor subunit beta1): biochemical pActivity 9.0
- GABRB2 (gamma-aminobutyric acid type A receptor subunit beta2): biochemical pActivity 9.0
- GABRB3 (gamma-aminobutyric acid type A receptor subunit beta3): biochemical pActivity 9.0
- GABRD (gamma-aminobutyric acid type A receptor subunit delta): biochemical pActivity 9.0
- GABRE (gamma-aminobutyric acid type A receptor subunit epsilon): biochemical pActivity 9.0
- GABRG1 (gamma-aminobutyric acid type A receptor subunit gamma1): biochemical pActivity 9.0
- GABRG2 (gamma-aminobutyric acid type A receptor subunit gamma2): biochemical pActivity 9.0
- GABRG3 (gamma-aminobutyric acid type A receptor subunit gamma3): biochemical pActivity 9.0
- GABRP (gamma-aminobutyric acid type A receptor subunit pi): biochemical pActivity 9.0
- GABRQ (gamma-aminobutyric acid type A receptor subunit theta): biochemical pActivity 9.0
